Organism: Rattus norvegicus
Source: Gene Ontology annotations
Aspect: biological process
Evidence codes: IBA biological aspect of ancestor

Genes annotated directly (1):
- Mre11 (MRE11 double strand break repair nuclease): involved in, IBA

GO term: mitochondrial double-strand break repair via homologous recombination
The repair of a double-strand break in mitochondrial DNA in which the broken DNA molecule is repaired using homologous sequences.
Identifier: GO:0097552
Synonyms: mtDSB repair via homologous recombination
Parent terms: is a recombinational repair; is a mitochondrial double-strand break repair
